sensory perception of smell (GO:0007608)
Mus musculus, miEAA, GO Annotations indirect mature

microRNAs (112):
mmu-let-7b-5p, mmu-miR-1195, mmu-miR-1199-5p, mmu-miR-122-5p, mmu-miR-128-3p, mmu-miR-129-1-3p, mmu-miR-129-2-3p, mmu-miR-1306-5p, mmu-miR-133a-3p, mmu-miR-139-3p, mmu-miR-139-5p, mmu-miR-15a-5p, mmu-miR-17-5p, mmu-miR-188-5p, mmu-miR-1896, mmu-miR-18a-5p, mmu-miR-1904, mmu-miR-1964-5p, mmu-miR-1971, mmu-miR-1981-5p, mmu-miR-1a-3p, mmu-miR-1b-5p, mmu-miR-205-5p, mmu-miR-223-3p, mmu-miR-24-3p,
mmu-miR-26a-5p, mmu-miR-28a-5p, mmu-miR-297a-5p, mmu-miR-297b-3p, mmu-miR-297b-5p, mmu-miR-297c-5p, mmu-miR-29a-3p, mmu-miR-29b-3p, mmu-miR-3065-5p, mmu-miR-3082-5p, mmu-miR-3087-3p, mmu-miR-3089-5p, mmu-miR-3090-5p, mmu-miR-3110-5p, mmu-miR-324-3p, mmu-miR-329-3p, mmu-miR-335-3p, mmu-miR-340-5p, mmu-miR-343, mmu-miR-346-3p, mmu-miR-3470b, mmu-miR-3471, mmu-miR-3473b, mmu-miR-3473c, mmu-miR-3474,
mmu-miR-3572-3p, mmu-miR-362-3p, mmu-miR-362-5p, mmu-miR-381-3p, mmu-miR-466a-3p, mmu-miR-466b-3p, mmu-miR-466b-5p, mmu-miR-466c-3p, mmu-miR-466c-5p, mmu-miR-466d-3p, mmu-miR-466d-5p, mmu-miR-466e-3p, mmu-miR-466f, mmu-miR-466f-3p, mmu-miR-466i-3p, mmu-miR-466i-5p, mmu-miR-466k, mmu-miR-466l-5p, mmu-miR-466m-3p, mmu-miR-466o-3p, mmu-miR-466o-5p, mmu-miR-466p-3p, mmu-miR-466q, mmu-miR-467f, mmu-miR-467g,
mmu-miR-490-5p, mmu-miR-494-3p, mmu-miR-509-5p, mmu-miR-5101, mmu-miR-5107-5p, mmu-miR-511-3p, mmu-miR-5114, mmu-miR-5125, mmu-miR-5135, mmu-miR-532-3p, mmu-miR-539-3p, mmu-miR-541-5p, mmu-miR-544-3p, mmu-miR-544-5p, mmu-miR-568, mmu-miR-582-5p, mmu-miR-665-3p, mmu-miR-669b-5p, mmu-miR-669c-3p, mmu-miR-669c-5p, mmu-miR-669d-5p, mmu-miR-669e-5p, mmu-miR-669f-3p, mmu-miR-669o-5p, mmu-miR-677-5p,
mmu-miR-692, mmu-miR-694, mmu-miR-7013-3p, mmu-miR-7056-5p, mmu-miR-706, mmu-miR-708-5p, mmu-miR-712-5p, mmu-miR-7663-3p, mmu-miR-7a-5p, mmu-miR-7b-5p, mmu-miR-876-5p, mmu-miR-9-5p
